GO term: cell fate specification
Species: Bos taurus
Database: Gene Ontology annotations
Description: The cellular developmental process involved in cell fate commitment in which the cell is designated to follow a developmental path, unless they receive extrinsic cues that direct an alternative fate.
Identifier: GO:0001708
Parent terms: is a cellular developmental process; part of cell fate commitment
Child terms with annotated genes: endodermal cell fate specification (2); mesodermal cell fate specification (2); glial cell fate specification (1); muscle cell fate specification (1); neuron fate specification (10); endothelial cell fate specification (1)
Aspect: biological process
Evidence codes: IBA biological aspect of ancestor; IEA electronic annotation

Genes annotated directly: involved in, IBA (12):
TBX21 IHH DHH TBX20 APC TBX18 SHH TBX6 TBR1 TBX2 TBX22 TBX10

Complexes and other annotated entities (5):
- sRNA (ENSBTAG00000051747.1): involved in, IEA
- sRNA (ENSBTAG00000048751.1): involved in, IEA
- lncRNA (ENSBTAG00000048778.1): involved in, IEA
- sRNA (ENSBTAG00000051993.1): involved in, IEA
- sRNA (ENSBTAG00000050930.1): involved in, IEA

Further genes annotated to more specific terms (16):
A0A3Q1M683, ASCL1, DLL1, EOMES, HOXA11, ISL1, ISL2, LMO4, MNX1, MYL2, MYT1L, OLIG2, POU4F1, PRDM12, SIX2, SOX17
